# TIGD3 (tigger transposable element derived 3)

Organism: Homo sapiens
Source: ChEA3 tissue library, breast
Content: genes co-expressed with the factor in samples of this tissue

Co-expressed genes (300):
CDCA5, ASF1B, PPP1CA, MRPL49, FKBPL, GLE1, HSD17B10, DOLPP1, UNG, SAE1, STIP1, UCK1, FEN1, TK1, C11orf98, PSMC3, SRSF9, NDUFB11, KIF22, RMI2, MRM2, BANF1, TIMELESS, LMNB1, TMEM106C,
MCM2, DPP3, COX8A, ZWINT, MCM7, PCNA, SAPCD2, DYNC2I2, FANCG, ECHS1, HMCES, ERH, HMGN2, MYBL2, POLR2G, NHLRC1, CBX8, MCRS1, AP1M2, STRA13, LSM14B, HMBS, ZDHHC12, E2F1, CHCHD2,
CENPN, TACO1, ALKBH1, FAM241B, MRPS34, WDR5, MCM3, KANSL2, DHRS13, MCM6, SURF1, KRT8, UBR7, CDK2, SPR, PIERCE1, MRPL9, HMGB3, ALYREF, SPDYE12, PRPF19, RPL7A, TMEM52, KRT18, DCTPP1,
FIBP, CDK4, KLHDC3, COA4, TAF11, SAC3D1, H2AX, RACGAP1, PARL, POLE3, MRPS18A, ZNF174, NELFCD, PSMD4, SMARCD2, RAB1B, MRPS16, PTPA, PRC1, STYXL1, CENPO, MAIP1, SDHAF1, LYSET, AP1S1,
FTSJ3, EIF4A3, MRPL28, BOLA1, UQCC4, H2AZ1, RFC4, SNRPC, BUD31, ZNHIT2, PPM1G, EIPR1, PARS2, HMGN1, FANCI, CFL1, RAB15, CHMP1A, ACTL6A, MAGEF1, SF3B2, PSMC5, GINS1, LAGE3, EIF4H,
RIOX1, CCNF, ATP5F1B, PRADC1, ZBTB12, TMEM141, LIPT2, AIFM1, TSFM, AAMP, ATIC, UFSP1, HAUS4, RTF2, DPM1, SUV39H1, DNAAF5, RPS10, CDC45, LSM2, CSTF2, PSMA6, EIF3B, AIMP2, FMC1-LUC7L2,
KPNA2, SIRT4, MRPS7, VPS25, PPP4C, NUDT8, RRP36, GINS2, AHSA1, CCNB2, RFC2, RNF26, PRIM1, ADRM1, JPT2, TARBP2, ZNF887P, TIMM17B, CH507-9B2.3, KIFC1, ESPL1, HNRNPF, PDCL3, FRAT2, AIP,
SNRPA1, ZNF48, CBX1, PSMB4, ZBTB9, POP7, DYNLL2, KRT19, MTFP1, ENOPH1, YTHDF1, NIF3L1, PAFAH1B3, PXMP2, MTA2, DDX49, TEN1, RFC3, AKR7A2, HINT2, EEF1G, TMEM205, MAZ, PSMC2, TUBA1B,
NHP2, OIP5, BCL2L12, E2F8, SLC25A5, STX3, PTPMT1, RPLP0, ATP23, ARPC1A, DDX23, MRPL43, SLC37A4, PTGES3, AURKA, MRPS2, TTC9C, APH1A, NDUFAB1, RNASEH2A, PCCB, NCBP2, LRRC73, COX4I1, SNRPB,
RAD23B, RCC1L, FBP1, SETD3, HMGB2, FLYWCH2, PSRC1, HDAC1, RAN, BOD1, CNOT11, CENPA, PSMB5, BNIP1, LIG1, GON7, TM7SF2, TMEM97, CCNB1, UBFD1, RBM4, TMPO, NIPSNAP1, PSMA4, SF3B4,
BZW2, SUMO3, DARS2, CDK5, MRPL16, TMEM270, ATP5F1C, PFDN6, CKS2, USP39, CDK1, POC1A, MDH2, CPSF3, PSMC4, RGS9BP, TCFL5, SULT2B1, GSKIP, TRAPPC6A, SACK1D, SURF2, LRR1, NTHL1, GPRIN1,
AP2M1, MSH2, RNF114, REXO4, DNAJC9, GHITM, CCT7, SSNA1, PLK1, MCM4, BTF3L4P2, GGCT, NCAPG2, CAMK2N2, RP11-27I1.4, SCRN1, RRM2, TCF19, RITA1, PLS1, CDC23, TAF7, RP11-73M18.2, SPAG5, PUF60
